# HMGN3 (high mobility group nucleosomal binding domain 3)

Organism: Homo sapiens
Source: ChEA3 tissue library, endocrine glands
Content: genes co-expressed with the factor in samples of this tissue

Co-expressed genes (300):
COMMD6 ATP5IF1 MRFAP1L1 GLOD4 TRMT112 RPL31 MRPS21 SFT2D1 ATP5ME NDUFC2 IFT43 SDR39U1 RPL36AL MRPL51 APEX1 COX14 CASP6 PIN4 HMGN2 GSTK1 AC087650.1 UQCR10 CHADL ING3 ATP5PDP2
NPIPA7 NOSTRIN ARPC3 RP11-1036F1.1 HSBP1 CHKB SRSF7 RP11-490K7.1 NDUFS3 SERF2 PYURF KRTCAP2 NDUFC1 SIVA1 SH3BGRL C4orf33 RPL36AP21 RPL23P2 PSMD10 CFDP1 CNPY2 CFAP73 RP3-445O10.1 ATP5PF CALM2
RPL27AP TM2D2 RPL5P20 LDHAP5 COXFA4 CENPT CCS CRIPTO3 SPOP CHMP2A HMGN1 RPS3AP39 TPT1P6 H3-3A NFU1 PSMC1P8 RPS3AP4 H3-3B HMGN2P11 GPS2P1 CTD-2349P21.1 RP11-440K22.1 RP3-393E18.1 BEX4 AC007563.4
RABGGTA RPL36A CREM AC007238.1 NDUFB1 SLC25A14 MTRES1 RP3-477M7.5 NT5C TMEM14A AMT CRELD1 RPL7P33 THYN1 RP11-281J9.1 ATAT1 SAP18 COMT HSPE1P7 RP11-612J15.3 PTPRVP RP11-472B18.1 SLC25A28 LMO2 C20orf96
CCND3 TCEAL8 ULK3 MRPL58 NDUFA11 RP11-64K12.1 RP11-466F5.9 RP5-1057J7.1 RPS27A RP1-241P17.4 RPL35P3 COX6A1 SUB1 RP1-81D8.4 EIF4A1P2 MGST3 RPS27P14 PPIAP7 CTD-2021A8.3 RP11-757H14.2 AC004980.9 BANF1 PFDN5 EIF4A1P9 TIA1
CCN6 ARL3 FKBP2 APOBEC3C CZIB CD63 ORMDL1 RP5-882O7.4 NACAP5 NDUFA7 AC094019.4 RPL15 RP11-152C15.1 CTD-2193P3.1 HMGN5 NUDT16L1 ATOX1 PCCB RP11-214N16.2 RP11-591L14.1 TMEM198B ZNF662 TOMM7 EIF4A1P4 CTD-2213F21.1
RPL23AP20 MTHFS TSEN54 MRPL33 EIF4EBP3 RP5-878I13.1 RPL23AP37 RPS4XP20 DPM3 RPL34 RP11-344H11.5 TMEM120A LUC7L3 AP4M1 DUT RPS4XP2 SF3B5 RP11-731J8.1 RPL27A PLA2G1B NPM1P41 SPINK4 CALM2P4 MRPS36P1 RPL21P2
POLR2J ACY1 FAM86MP ERAL1 MRPL57 GTF2IP23 NDUFB4 HIKESHI PDCL3P5 GPX7 HSPD1P8 RSPH14 RPL29 AQP11 LUC7L ATP5F1CP1 RP11-341D18.6 PKMP1 RP11-401E9.3 COX4I1 TMEM179B DNAJC15 TMEM230 RP11-777B9.1 RPL21P106
NIPSNAP3B CCT5P2 SEC61B CHKB-CPT1B MYL5 CETN3 DPY19L2P4 COMMD7 RPL13AP23 AAAS RP11-744D14.1 HNRNPA1L2 METTL23 ATP23 NDUFB10 NDUFA2 TMSB15A MTFR1L RP11-488C13.1 RPS10P20 RPS26P47 RP1-190J20.2 SERF1A PLPP7 RP11-464D20.2
TPRKB RWDD3 BCS1L RPSAP28 BCHE GRM7 MSL3B OTUB1 METTL26 RPL21P9 ISCA2 PHC1 UBE2L6 MDH1 RPL17P41 PRDX3 NDUFB9 CIAO2A CACYBPP2 ARGLU1 NDUFA12 PSME3IP1 APEX2 RP11-58A11.2 UQCRB
METAP1D PRAF2 KB-1247B1.1 UFC1 NDUFB4P1 RP11-417L14.1 RPS27 RP11-80I15.1 PSMB6 MAPK10 RPLP1 AC090602.2 SKP1 DMAC1 ZSWIM7 NUDT22 MT-CO3 EIF3K SKIC8 SPSB3 CLNK NPIPA3 RPL14P3 SPDYE21 PRH1
MATCAP1 TMEM208 SURF1 ITFG2 CLBA1 GEMIN8 WDSUB1 HNRNPA1P45 RP11-760D2.7 TMPRSS11B NACA AC005795.1 DNAJC19 CDK5RAP3 AP1G2 RPS12P23 S100Z ROBO3 CIB4 SOD1 NR1H3 AC097711.1 ADAM1A ATP5PO CTD-2061E19.1
